# Rheumatic Heart Disease

Organism: Homo sapiens
Source: Enrichr library DisGeNET
Set type: genes associated with a disease
Resource: https://www.disgenet.org

Genes (40):
ABO, ACE, BGN, CRP, DUSP1, FBXW7, FCN2, GALNS, GAST, GH1, GPI, HLA-A, HLA-B, HLA-DRB1, IGF1, IGF2, IGFBP3, IL10, IL1R1, IL1RN, IL6, ITGA2, LOC105369230, MAPK14, MBL2,
MMP9, MYOM2, NPPB, PAGR1, PGPEP1, RBM45, RHD, SLC25A20, TGFB1, TLR5, TNF, TRPM6, USP4, VIM, WDR11
